Organism: Schizosaccharomyces pombe
Source: PomBase single-locus phenotype annotations

Genes whose perturbation gives this phenotype (7):
- alm1 (nucleoporin Alm1): alm1delta (deletion, microscopy) PMID:28974540
- fft3 (protein Fft3): fft3delta (deletion, microscopy) PMID:35970865
- lem2 (LEM domain nuclear inner membrane protein Heh1/Lem2): lem2delta (deletion, Chromatin immunoprecipitation experiment) PMID:27334362
- mis12 (MIS12/MIND complex Mis12): mis12-537 (amino_acid_mutation, Not assayed or wild type, microscopy) PMID:35970865
- nuf2 (protein Nuf2): nuf2-2 (unknown, Not assayed or wild type, microscopy) PMID:35970865
- pob3 (histone H2A-H2B chaperone, FACT complex subunit Pob3): pob3delta (deletion, microscopy) PMID:35970865
- pof3 (F-box protein Pof3): pof3delta (deletion, microscopy) PMID:16997270

Further genes annotated to more specific terms (1):
scm3

Phenotype: normal protein localization to CENP-A containing chromatin
A cell phenotype observed in the vegetative growth phase of the life cycle in which the localization of a protein to the CENP-A containing chromatin is normal (i.e. indistinguishable from wild type).
Identifier: FYPO:0004314
Synonyms: normal protein localisation to CENP-A containing chromatin; normal protein localization to CENP-A containing chromatin during vegetative growth; normal protein localization to centromeric core region chromatin
Parent terms: is a normal protein localization to centromeric chromatin
Child terms with annotated genes: normal protein localization to CENP-A containing chromatin during mitosis (3)
